Factor: Nipped-B (part 2 of 2)
Species: Drosophila melanogaster
Database: GTRD 18.06
Method: at least one ChIP-seq meta-cluster of the factor in the promoter, -1000 to +100 bp from the transcription start site

Bound genes, continued:
Scgbeta, ND-B14, Dscam1, Unr, RabGGTb, Smurf, lncRNA:CR45352, CG10214, NTPase, Rox8, Vps4, Hakai, Lk6, Dhc36C, Sec16, tRNA:iMet-CAT-1-1, DppIII, CG32354, atl, cpb, mRpL16, PIG-F, asRNA:CR43466, RpS29, CG31523,
Hph, Vinc, Dsk, CG11069, Trf2, how, VhaPPA1-1, RpL27A, CG13004, CG15923, Gug, whd, knk, Idh, SF1, Sin1, Mec2, Rcd5, chb, CG17141, Miro, mir-2496, CG18259, Sec24CD, CG18507,
CG1418, Sobp, Polr3D, CG3788, CG2182, Taz, Prosalpha2, wg, PyK, CG14960, CG17660, CG14968, Epg5, lncRNA:CR34335, rtv, laza, lncRNA:CR44016, mTor, Scox, Elovl7, RapGAP1, eIF4H1, AspRS, Rel, RpS20,
CCT5, CG31676, Spps, Pus10, Obp83g, mRpL14, loh, tfc, lncRNA:CR44331, Glut1, srl, lncRNA:CR44149, CG15717, par-6, CG34355, lncRNA:CR44721, COX6B, CG31928, Set8, CG32638, lncRNA:CR45168, EDTP, Pez, CG31121, Mkp,
CG34313, CG5676, Cyt-c-p, Pex3, Spt20, lncRNA:CR44762, CG33722, lncRNA:CR45681, CR33221, CG6550, lncRNA:CR45267, cad, Cen, Lon, lncRNA:CR45433, ova, mu2, CG4313, jagn, CG11334, Kap-alpha1, wash, TTLL5, CG14132, RpL24-like,
CG32022, Pfdn6, CG9992, CG43066, Pitslre, snRNP-U1-C, anne, CG13850, mbc, Rhau, CG17104, Mnn1, CG6845, CG7011, Myo31DF, CG15083, Sfp26Ad, Wnk, Bet3, Dh44, Mur2B, RASSF8, CG7530, udd, Tep4,
Bro, lncRNA:CR45595, CG3408, ATPsyndelta, Tbcc, CR43158, dpr19, GlnRS, nmo, pip, Mob2, Ice1, CG42673, peng, MCU, pelo, GLaz, neb, pigs, lncRNA:CR44714, CG43845, PGRP-LC, Fas1, lncRNA:CR46035, dtn,
nemy, lncRNA:CR45936, FBgn0003926, Sting, Rab2, CG8892, CG45092, CG12017, spdi, senju, LpR1, PIG-L, melt, CG2201, lab, ttk, CG6805, lncRNA:CR45156, lncRNA:CR45744, asRNA:CR43723, lncRNA:CR43808, bnl, RpS10b, mir-14, Neurl4,
rictor, CG9205, DAAM, nyo, CG9240, roq, MED19, tRNA:Lys-CTT-1-5, CG7963, RpL23, CG8112, CG17350, CG15544, CG13760, asRNA:CR45865, BORCS6, Prosbeta7, tRNA:Ala-CGC-1-2, CG42326, CG11596, Cph, tacc, AlaRS-m, CG9705, babo,
fog, Drep4, Tfb1, enok, CG8249, CG4239, CCHa2, lncRNA:CR45355, CG34228, prod, PolrMT, CG4294, CG3253, CCT4, Cep97, RpS28b, eIF2Bdelta, fd102C, ND-MWFE, CG17646, Dph1, CG9737, Msh6, Mnr, DnaJ-60,
Nhe2, E(spl)m3-HLH, Phae1, ABCB7, cn, tRNA:Met-CAT-1-2, Smox, MP1, lncRNA:CR44524, CG15743, CG1024, Sirt1, FBgn0026370, Gbeta76C, Ziz, CG12746, CG8064, tRNA:Ser-GCT-1-1, CG15514, CSN5, mir-4985, byn, chico, sfl, Hsp110,
Creld, CG5013, CG8031, Ace, CG13921, Obp56i, Cdc27, lncRNA:CR45949, FBgn0033359, reb, CheB38c, futsch, CG31220, CG11414, Fitm, Hel89B, Vps13, pre-mod(mdg4)-AD, lncRNA:CR45444, Ntmt, rdo, CG10479, lds, Nup93-1, CG1648,
ETHR, Polr3C, bel, CG1344, Rs1, lncRNA:CR44608, msn, Ada3, sty, Sas-4, step, fbp, CG31125, lncRNA:CR45237, CG14411, CG5001, Rpn9, LanA, FoxK, CG5611, Sirt2, gbb, CG15012, tal-2A, CG3631,
CG42806, Nulp1, Klp98A, snoRNA:gcl-a, bbg, Atg18a, zda, Nrx-IV, CG2698, PolE1, ebd1, CG34250, Pask, CG6959, CG11885, Trxr1, snoRNA:lola-c, Pbp49, Tpi, pio, RpS27, CG11975, Grip75, CG30484, Dph5,
Nup58, Afti, CG7523, CG7907, Pgd, CG6891, cg, Mical, Or67b, Mcm2, wal, Diap2, Polr2J, Spt, CG13784, CG46280, Corin, cno, CG13377, PolZ1, Brd, JIL-1, Sgt, Prx6c, Dcr-2,
Rpp14a, St2, GlcT, Vps8, CG5577, CG7849, Naa30A, D19A, mad2, Acox3, Rab27, pnr, Doc1, hdm, CG7601, pHCl-1, Nup37, asRNA:CR46033, CG8507, agt, Axs, CG12112, CG3430, pds5, sea,
CG33203, CG9945, CG43071, CG14050, mod(mdg4), cindr, exu, MED11, CG7432, CCT8, Scamp, ex, CG33947, snRNP-U1-70K, Hex-A, papi, CG18766, RpL24, Mtap, spict, CG34253, koi, htl, erm, SmD1,
ken, CG32447, CG15822, CG30122, drpr, ATPsynE, Pex14, Snrk, lncRNA:CR32218, Tap42, CG1440, SdhC, abs, CR43727, Dhps, caly, CG6565, pain, CG44001, dy, Gnptab, Ilk, Rbsn-5, kni, Sry-alpha,
Csp, D, CG32280, Np, AMPKalpha, Cbl, CG18476, Cad96Cb, Cht2, CG15533, crok, Jheh2, pum, PIG-C, Atox1, FBgn0053199, barr, lncRNA:CR44510, CG6136, RpL7, lncRNA:CR45465, Rpn13, asRNA:CR45909, CG12091, Fsn,
nst, CG6294, tRNA:Leu-CAA-2-3, DCP1, PIG-K, Mo25, AP-1gamma, CG7745, CG2246, CG32533, CG9775, dpr1, ppk29, FBgn0022772, tio, Grl62b, CG9344, CG7518, Sms, tty, CRIF, CG7966, raskol, HIPP1, CG14223,
CG17721, CG3726, CG6951, Rab4, Su(z)2, Cul1, Ptp99A, CG3337, CG4702, CG7903, trh, spin, Sgf11, lncRNA:CR43704, CG14200, chk, Delta, TM9SF3, mRpS14, lncRNA:CR44172, peb, CG11007, egh, snoRNA:Me28S-G3255a, bur,
FBgn0086047, sl, Noc1, CG14995, Irbp, lncRNA:CR45638, mRpL37, Rtca, insc, CG2611, mdu, sog, Graf, CG6163, Daxx, cnc, tRNA:Met-CAT-1-3, CkIIalpha, galectin, RpS14a, vg, cav, Rrp6, kek4, roh,
CG42488, RpL19, Nedd4, CG30389, botv, yki, CG7737, CG14767, Frq2, FBgn0082953, Eip63F-1, CG9667, glec, CG11658, CG42747, snRNA:U6:96Aa, EMC6, CG17562, PGAP3, CG2017, Rassf, Sec3, Rok, lncRNA:CR45018, asRNA:CR45481,
sgl, pan, ed, gcm, CG7860, ena, CadN, Qsox2, CG32982, CdGAPr, alpha-Est10, crc, mRpL48, CG42536, heca, lncRNA:CR45565, lncRNA:CR43989, snoRNA:Me18S-C1831, Tlk, lncRNA:CR43654, RpS19a, CG5174, Vta1, Pdk, Actn,
tal-AA, CG31937, Polr2I, Tmem18, Hyls1, CG7692, snoRNA:Or-CD11c, Pak, Dlip3, Dfd, Pgant9, lncRNA:CR44994, tok, Stacl, CG42674, Men-b, CG42497, insv, sbm, Syx7, CG4842, CG14712, Tsen15, Sema1b, FBgn0027341,
lncRNA:CR45650, Ykt6, Mmp1, lncRNA:CR32368, Rip11, Wdr92, psidin, Trl, eIF3k, Not1, snoRNA:Me28S-C3227b, MED9, LanB1, CG13731, EMC5, CG9839, CG34348, Snp, ND-B14.5B, mol, mir-4962, mon2, yrt, asRNA:CR45134, CG2614,
CG6204, Zif, CG3045, N, wac, Apl, beta-Spec, snoRNA:Psi28S-2444, rt, CG5746, Rtf1, CtBP, olf413, mir-4955, dally, UbcE2H, Irk1, CG34039, RpL28, CG33298, CG1850, ssp2, Sb, mir-954, Pfk,
ktub, CG3434, shot, ND-39, Ocrl, CG32428, tRNA:Asn-GTT-1-4, CG33303, CG2852, Spn100A, CG6299, Arf6, UQCR-C2, Exo84, CG3589, eIF5B, CG1662, shep, JhI-21, CG33229, CG6055, CG1103, Cpsf160, noi, CG5758,
FBgn0036125, CG43736, tmod, foi, CG14657, sinu, Smyd4-4, CG5235, mirr, CG31038, Gli, dpy, Gbeta13F, snoRNA:Or-CD11b, Lipt1, Deaf1, Nufip, Lmpt, CG4733, mle, CG9231, asRNA:CR45141, su(sable), ND-42, sicily,
snoRNA:Psi28S-1232, kug, tRNA:Glu-CTC-3-1, Arpc2, CG3168, CG2993, boca, lncRNA:CR44294, FucTA, Taf8, CG43345, scrib, RpS8, lncRNA:CR45642, Blos1, Ada2b, RhoGEF3, CG33228, Trf, Ntan1, CG5160, ATP8B, FBgn0038341, CG3505, Pli,
CG33170, Pat1, glu, Pi4KIIalpha, mRpL11, PIG-M, Srrm234, FBgn0039450, CG2906, ICA69, Rala, lin-52, velo, lncRNA:CR46006, Nelf-E, sowah, RhoGAP100F, mkg-p, Pmvk, Taf13, ArfGAP3, CG13893, FBgn0263039, CG15080, CG3902,
MESR6, Ets96B, mwh, Tim10, Ack-like, Vps39, dmGlut, NC2beta, CG8187, CG1572, Jhbp1, CG31643, mEFTu1, Ldh, CG11905, Agpat3, otk, CG7791, lncRNA:CR45670, RasGAP1, Mer, repo, Mpcp2, CG6693, Drip,
PpN58A, tRNA:Ile-TAT-1-2, CG7255, CG1622, mldr, Osbp, CG11593, Rb97D, CG13771, CG43844, Nop60B, lncRNA:CR46119, CG10347, rump, dos, Arl5, CG1902, lncRNA:CR42549, CG14696, Gyf, CG4806, CG7156, CG33647, CG15877, temp,
asRNA:CR44124, CG17271, Asph, CkIalpha, lncRNA:CR43914, CG46304, ImpE2, CG31883, WRNexo, Tomosyn, rst, CG30273, tRNA:Gly-GCC-1-3, CG11560, Dap160, ND-75, pre-mod(mdg4)-AA, anchor, CG15525, PTP-ER, lectin-24Db, CG42336, Rpt3, Sac1, Ser,
Prat, CG9135, wge, lz, FBgn0030294, CG42307, Cadps, Dolk, Osi2, ZnT41F, RpL22, CG6912, CG30427, RpL8, PTPMT1, CG7991, Tsp26A, vir-1, lncRNA:CR44717, lawc, CG14985, Pal1, CG3732, FBgn0265434, lncRNA:CR45914,
Fkbp14, Arf1, DUBAI, Chd1, sNPF, SNF4Agamma, clu, CG3634, alpha-Est1, Dok, Mcr, Ubc2, Rab5, pre-mod(mdg4)-V, CG11583, tRNA:Gly-GCC-1-5, CG11089, SecS, haf, CG13531, CG8323, mRpL32, Reps, CG14764, Ald1,
CG8026, sba, Aef1, Ccm3, dnc, CG34001, RpS15Aa, CG43192, en, GluProRS, pad, CG4259, Cyp9c1, Slh, Liprin-beta, Polr2E, tbrd-3, CG10628, CIAPIN1, CG13887, CG30496, aus, lncRNA:CR45808, Cisd2, mRpL13,
CG10904, CkIIalpha-i3, CG9853, CG4951, Fas3, GCS2alpha, bon, kud, Kr-h2, Pif1B, CG46281, CG30377, Prosbeta1, Sap130, Boot, CG10804, Tbc1d15-17, alphaTub84B, Srp54, CG11409, lncRNA:CR45639, CG16972, Acat2, CycK, SoxN,
Efa6, Dgkepsilon, MRP, lncRNA:CR45243, tal-1A, HERC2, Ifrd1, CG33453, Vti1a, CSN4, Su(Ste):CR45796, FBgn0285962, CG3961, lncRNA:CR45755, Ddrgk1, lola, Pgi, RhoU, Dph4, Ndfip, nonC, Glg1, lncRNA:CR45297, Cpr72Ea, CG33181,
shg, mthl10, MFS3, CG34398, Sce, CG31344, CG7382, CG7945, Alg13, FBgn0266452, lncRNA:CR45248, COX5A, CG1360, Rab6, Ras64B, Tsc1, asRNA:CR44291, Shmt, eEF2, lncRNA:CR45938, lncRNA:CR43837, Pbp95, spz, Pop2, mav,
RhoGAP68F, emb, Chrac-14, Rsod, Dhit, Dg, RpS13, tRNA:Leu-CAG-1-5, Cyp40, RanBPM, CG12935, Vps50, gol, CG16758, CG10543, mab-21, Pi4KIIIalpha, lva, CG3823, snoRNA:Me28S-A774a, CG45087, MESR3, CG30349, Pgam5, bab2,
Dlic, CG14971, CG3198, Kpc1, Prps, net, E2f1, tRNA:Glu-CTC-3-2, mir-305, cype, CG8389, hay, Achl, lncRNA:CR44938, lncRNA:CR45997, Klp68D, SerT, CG1275, Coq9, Pfdn5, asRNA:CR44340, PNUTS, CG4286, escl, CG9849,
CG14505, CG7227, kcc, alc, snoRNA:Me28S-U2134b, tra2, hid, CG14647, Ac76E, Galphaq, Kal1, CG10011, mRpL15, Cnx99A, dnr1, mRpS26, Rrp42, tRNA:Ala-CGC-1-3, Rbm13, Paics, pps, CG34370, Cyt-b5, CG7872, ap,
CG13560, CG7457, JMJD4, Ubr3, TfIIA-L, squ, nrv1, Smyd4-3, tey, ScpX, CG12236, Ppt2, CG33017, CG8944, Ltn1, Wdr62, CG7453, ATPsynbeta, Ugt36D1, lncRNA:CR31044, p23, Hydr2, Dgp-1, tRNA:Ile-AAT-1-8, Miga,
RpS6, Fdh, ham, RpS14b, Rab39, Zwilch, Kebab, CG6426, CG10098, CG3397, Got2, Srp68, KP78a, Ilp6, beta-Man, slif, SLIRP2, asRNA:CR44321, Plap, sei, dop, WASp, CG46321, alpha-Man-Ia, Nf1,
CG10863, tun, FBgn0033075, Tsf3, lncRNA:CR44784, CG14408, CG1523, Btnd, tRNA:Ser-TGA-2-1, mrt, E(spl)malpha-BFM, l(2)SH0834, snoRNA:Me28S-U1848, CG14253, CG17568, lncRNA:CR42862, FBgn0264751, spri, wdp, Trpm, Hsc70-4, Snx27, CG14414, CG1607, CG11037,
Lap1, Kdm3, Ten-a, CG10026, Pfas, Past1, PolQ, plum, mir-2489, CG13124, corn, CenG1A, MKP-4, snoRNA:Psi18S-1347a, CG43346, FBgn0003888, CHES-1-like, CG34242, Gbs-70E, Atg4b, oaf, CG8312, CG2865, CG33096, Wee1,
Sec61gamma, tko, CG6325, Rnp4F, Nup205, Rbbp5, Hrb27C, dac, Abcd3, CG12024, Phm, CG13654, lncRNA:CR45125, lncRNA:CR33938, 14-3-3epsilon, CG12895, tyn, Nup35, Uba5, pre-mod(mdg4)-N, CG31793, lncRNA:CR43650, Ras85D, Src42A, TfIIA-S,
zuc, wuho, CG7101, Egm, Med, Pde1c, lncRNA:CR43900, Chro, CG11777, Taf11, O-fut2, NFAT, dhd, FBgn0086031, not, pug, her, Stat92E, snoRNA:Psi28S-2622, CG42568, gig, brat, Syn, FBgn0037645, lncRNA:CR43409,
RpL36A, c12.1, CG3407, BRWD3, mRpS31, Syngr, dah, cana, Oda, CG13096, Nmda1, CG32483, lncRNA:CR45327, CG10555, CR44079, CG30466, Ttc19, Tsp42Ee, Uch-L5, Isha, CG43954, RpL32, CG16959, asRNA:CR45549, wkd,
plu, tRNA:Asp-GTC-1-4, CG43850, Nuf2, tRNA:Trp-CCA-2-2, CG30460, Dhx15, dnd, CG6729, Iru, Zasp52, bigmax, Rab26, snoRNA:Psi18S-1347b, Tctp, lncRNA:CR44852, CG15771, Mal-A5, Oat, mir-9374, Npc1a, tRNA:Tyr-GTA-1-8, tej, Nep2, Mcad,
Rab32, CG30338, Pex13, AstA-R1, nuf, Brd8, Tret1-1, lncRNA:CR32027, lncRNA:CR44489, mEFTs, tRNA:Leu-TAA-2-1, grsm, LTV1, Serinc, CG8188, CG46319, CG34288, dbr, wgn, Mau2, CG12499, Akt, D2hgdh, mam, Arc1,
mgr, Set2, Polr3K, stck, tefu, CG2991, spartin, Naa15-16, Brr2, CG3652, mir-983-2, Rrp5, CG18641, CycH, lncRNA:CR43962, CG11791, CG2059, REG, scat, Ctu2, CG44838, CG12078, raw, asRNA:CR43730, Ir52a,
PolE2, NO66, CG3927, Drp1, CG9782, CG8814, CG4119, CG14269, CG5114, CG7879, lncRNA:CR45165, GstT4, btz, Inos, gce, CG32017, Ttd14, lncRNA:CR43907, cysu, VhaM9.7-c, mip130, dia, Iswi, CG45069, aru,
CG42507, ca, Sur, CG6650, CG3744, CG5535, Aldh-III, aurA, CG31145, Spn43Aa, CG13690, CG42374, Ns1, e(y)3, CkIIalpha-i1, ATP8A, Naprt, lncRNA:CR46214, mir-2497, rg, rin, Sh3beta, Mtl, CG5721, snoRNA:CG32479-b,
Drsl6, CCT2, snoRNA:Me28S-C3227a, CG10038, larp, lncRNA:CR45580, Son, plx, MsR1, CG5592, alien, Drak, CCDC53, CG9815, LpR2, NaPi-III, tRNA:Arg-ACG-1-1, Bcat, CG30026, CG9689, Cpr, CLIP-190, mt:tRNA:Ser-TGA, EloC, CG9018,
CG13667, spas, Ufl1, ATPsynF, EloA, Magi, La, Irc, yip3, mRpL52, CG9920, Dyrk2, Ptpmeg, CG10561, Caf1-180, kek1, Jon99Cii, nmd, CG6094, CG10866, mus101, Ubqn, SKIP, muc, upd1,
chif, TAF1C-like, wap, CG9747, osi, mino, TwdlU, CG31776, Hel25E, CG3918, Rpe, RfC4, cN-IIIB, eIF6, CG13625, Hrb98DE, Hibch, CG5521, EMRE, CG42671, nesd, mtSSB, CG42269, CG42455, Rat1,
CG2528, PIG-Z, capu, FBgn0261381, Alp12, EndoGI, lncRNA:CR31781, Sec63, ems, lncRNA:CR43148, lncRNA:CR45531, mei-P26, CG6638, Mrm2, Pcif1, Edem2, PIG-Wb, Vlet, CG6985, dmt, Alg3, CG8483, tRNA:Val-AAC-2-1, CG5498, Cad96Ca,
CG1513, sncRNA:649, jigr1, Pif1, tRNA:Pro-TGG-1-5, dor, PIG-V, lncRNA:CR45668, asRNA:CR11538, CG8319, Rpn8, jing, elB, Tom7, sens, ben, CG6149, CG13896, asRNA:CR45397, FBgn0028974, l(2)k09913, CG17032, His2Av, slp1, ND-18,
Vps53, pre-mod(mdg4)-O, mtd, mib1, snoRNA:Me18S-C1096, snoRNA:Or-aca4, Pde8, snoRNA:Me28S-U3344a, CG9360, CG10887, CG3632, FBgn0036998, brun, CG15387, eyg, Alr, Pi3K21B, CG13551, RpS16, wbl, FBgn0050456, CG15098, snoRNA:185, dre4, Treh,
CG43191, thw, lncRNA:CR46075, Rsph1, ball, TM9SF2, Nop17l, Sesn, wnd, bbc, CG8243, mst, gdl, CG1575, drl, CG5726, CG33981, asRNA:CR44962, FBgn0259705, bwa, KP78b, GILT1, CG5938, FBgn0033356, Cht5,
Galphao, CG42748, CG6324, dar1, TM9SF4, Nup62, dpn, mei-W68, CG42379, Der-2, Prx2, lok, MBD-like, l(3)73Ah, cert, Khc, chic, drm, SPH93, kat80, fray, lncRNA:CR43436, ND-B8, CG31650, TyrRS,
CG32772, CG7600, hth, CG18809, cpx, snoRNA:Psi28S-2566, Hsc70-3, mir-3643, Galphai, PolA2, RagA-B, lncRNA:CR42651, CG42613, Mad, croc, CG1632, bnk, Tim23, Nt5b, lbk, wech, lncRNA:CR44809, CG5853, CG3097, hrg,
CG13671, Lpt, Ndf, BtbVII, spg, Spn28Dc, slgA, comm2, Clamp, Nup44A, Sgt1, sff, CG12123, l(2)34Fd, lncRNA:CR45196, CR44003, Reg-2, RNaseZ, Mvb12, CG33995, Edem1, Rh5, asRNA:CR45874, mIF2, CG33792,
lncRNA:CR44713, Fer1HCH, homer, CG13024, CG3909, Sirt4, MED10, Tailor, CG11638, Crk, msk, Btk, dom, CG14352, Ddc, bib, Ube3a, c11.1, mub, Sry-delta, Pect, CycD, CG14014, Inx7, lncRNA:CR43945,
Cdc50, Letm1, Gr97a, Nup50, CG43190, CG45049, Ufd1, mRpS17, CG3776, cerv, Nap1, Larp4B, lncRNA:CR44742, Nop10, CG15449, FBgn0266441, Kah, rumi, Sar1, Roc2, POLDIP2, CG34133, CG42516, CG4928, cv,
sta, RnrL, mRpL1, subdued, tRNA:Tyr-GTA-1-7, ear, ACC, tsl, CG2889, RabX6, inv, Mvk, p38b, Ttc30, lncRNA:CR44548, CG14556, CG12299, frm, CG15628, Stt3A, Hsepi, CG7231, sm, CG5217, hzg,
nkd, kmr, CG42260, Pop4, aos, CenB1A, Pi3K92E, CG17207, mir-4980, lncRNA:CR45805, CkIIbeta, TfIIEalpha, CG11808, DnaJ-1, Ino80, fend, CG13014, lncRNA:CR46060, robls54B, mth, Tbca, CG5276, Ilp8, Taf4, geminin,
l(2)k05819, CG15099, CG15362, CG8818, CG12848, COX4L, CanB2, tup, egl, Sox102F, asRNA:CR43425, Surf1, lncRNA:CR45552, Zip102B, gudu, slmb, Gs1, Uba1, Dys, CG31183, osp, CG13775, unc-4, fj, ASPP,
lncRNA:CR44135, Pkc98E, asRNA:CR42547, dan, CG9875, Coop, CG14711, KdelR, snoRNA:SC35-b, Pp1-87B, lncRNA:CR42719, His4r, EcR, cib, Ir48c, mars, RpS25, BBS1, CG4293, ATPCL, mRpS25, CG7379, CG8569, CtIP, CCT7,
Nadk1b, Mtch, CG10898, hyx, Gagr, Eaf, CG2519, Adgf-A, ND-ASHI, Fem-1, by, RpL34b, Scm, CG33107, Usp5, eIF3l, mir-4949, Ahcy, onecut, rut, put, Tmep, FAM21, eEF1beta, CG2926,
Uhg1, Cipc, fl(2)d, PDZ-GEF, ato, tRNA:Glu-TTC-1-4, CG33331, CG33725, Ide, SREBP, Snapin, PEK, esn, CG10337, Gclc, lncRNA:CR31840, nab, CG5828, Ctl2, AGO1, Patj, pch2, syd, lncRNA:CR45613, lncRNA:CR45646,
asRNA:CR43889, tRNA:Arg-TCG-2-2, Sap-r, Nup160, Mtpalpha, CG17127, CG43051, sdk, gfzf, Pdp, Ing3, slbo, Ip6k, coro, lncRNA:CR45956, S6k, CG11052, CG1640, mir-9377, uri, CG31759, mei-9, wdb, Gpo1, yata,
Rpt2, GlyRS, CR33317, lncRNA:CR44522, CG3556, unk, lncRNA:CR44178, Hydr1, CG31211, CG12391, tou, CG45085, tRNA:Gly-GCC-1-12, HDAC1, Cpr49Ah, CG11127, Dis3, CSN8, qm, lncRNA:CR45363, Mitofilin, RpL9, sd, CG11279, BubR1,
Vha16-1, Khc-73, snoRNA:Me28S-G980, Mybbp1A, Pisd, Polr2H, drongo, lncRNA:CR45737, CG30100, wcy, CG42361, CG10600, Alp1, GM130, CG3163, CG42495, Mdh2, Prx6a, RanGAP, CG34325, CG42837, CG2321, Mbs, beta4GalNAcTA, Elys,
CG5823, Dyrk3, chrb, oys, alphaSnap, CG17078, sstn, CG5026, CG16787, CG34117, Mkk4, snoRNA:Psi18S-996, Mhc, lncRNA:CR44676, mir-995, mir-11182, CycA, Nubp2, lncRNA:CR43424, CG11076, lectin-46Cb, WDR79, Ythdf, CG7974, Pvf3,
Pde9, Non1, Pop1, ara, asRNA:CR44224, mt:tRNA:Pro-TGG, Asap, Gdap2, Cand1, CG4887, Mms19, eRF1, mey, CG1371, CG5214, Rab18, SppL, CG10809, RecQ4, CG7841, GMF, Spn88Eb, CG30096, C15, BicD,
CG4036, Cul2, FBgn0038035, Psf1, Sap47, wda, Pus7, IntS2, ths, CG8366, mRpS11, CG8839, CG6621, CG2921, Zip48C, lmgA, Hr4, Axn, CG43783, pnut, CG31122, ida, CG14645, CG13917, Nt5c,
boi, rho-6, swm, CG10616, CG9641, lncRNA:CR43314, slv, Adh, CG7650, CG30344, Nepl19, Idh3a, RYBP, RpS9, Hecw, Cks85A, CG1486, CR43671, jet, BTBD9, Ulp1, AP-2sigma, RNF220, wts, shrb,
CR15345, mfas, kon, Cdc6, CG1142, CG4022, CG42239, ATP7, beat-IIIc, yellow-b, lncRNA:CR44499, CG5916, eIF3h, CG9784, lncRNA:CR45400, CG15861, drk, Tdrd3, dmrt93B, caz, CG16717, Aduk, lncRNA:CR45610, fsd, Cyt-c1,
CaMKII, CG4860, tapas, corto, sob, FBgn0028336, CR33222, CG10660, lncRNA:CR45036, p130CAS, Rbf, cyp33, CG5793, CG13151, Sin3A, Mettl3, asRNA:CR45142, CG10516, odd, Spn77Ba, RpS3, CG14304, Myd88, Gorab, eIF4A,
Atg2, Rif1, stai, CG12206, brm, CG3081, CG3038, lncRNA:CR44562, LysX, Chchd2, Polr2F, Msp300, Syx16, CG46315, Sp7, CG16986, CG12828, toc, Exn, Nak, CG30105, rno, snoRNA:Me18S-C419, CG4970, Cpr51A,
dome, Sec71, mtg, CG5149, CG2972, wrm2, Oatp30B, smo, CG31223, Wnt2, Gfat2, Vav, Argk1, CG45079, Itgbn, Taf1, FBgn0031842, Hmt4-20, nvy, Cnot4, CG12608, FBgn0021818, mthl8, IFT20, CG3919,
Srp19, CG3984, CG2691, Pgant6, CG46316, FBgn0263755, dUTPase, Uev1A, Cdk2, beta'COP, asRNA:CR43460, mi, smash, tRNA:Ile-AAT-1-1, Sec61beta, CG8170, CG8032, spd-2, SdhBL, eIF2beta, IP3K1, mir-1013, CG30383, lncRNA:CR44056, Pvr,
CG18528, CG17625, CG14629, sip2, Urm1, CG34305, Nadsyn, tws, lncRNA:CR45906, asRNA:CR44850, tutl, Spt5, CG13609, Hmbs, CG5934, eya, asRNA:bsAS, CG8929, Ubc6, CG4004, Nab2, Sema2b, Osi7, FBgn0035707, SPARC,
bark, CG13737, asRNA:CR45028, bun, CG6574, Alg1, CG7878, schlank, CG12104, sncRNA:359, lncRNA:CR44933, phyl, l(2)dtl, CG42258, Enoph, CG33284, Ir60e, tRNA:Leu-CAG-1-2, slmo, asRNA:CR44182, pre-mod(mdg4)-X, conv, gprs, FBgn0265180, Txl,
FBgn0050497, MME1, bocks, CG32161, lncRNA:CR45169, CG10939, yin, IntS4, Doc3, eIF2Bepsilon, ea, tRNA:Gly-GCC-1-6, awd, Fdx2, Atg8a, path, CG1647, grn, Phk-3, Pura, CG43163, snoRNA:Me28S-A982a, CG12768, esc, knrl,
nmdyn-D6, ubl, CG15528, CG43102, CG34347, CG14194, Lrrk, CG42741, CG7582, CG4611, CG11737, PpV, CG11180, ctrip, CG32276, CG18659, mri, br, CG42561, GstO1, ox, CG5880, bcd, Gbp1, CG4282,
CG4984, Clic, Tpc1, Slbp, CycB3, CG33332, Krn, snoRNA:Me28S-U2134a, luna, CG8617, Act5C, gammaSnap2, CG5065, eIF3m, Sox21b, asRNA:CR44367, Smg6, RIOK2, crm, CG6428, CG2218, upd2, Oseg4, CG2003, CG32814,
CG13101, Tfb4, Mhcl, mir-986, CG1307, asRNA:CR45612, RpL35, CG10602, krimp, CG43759, CG4586, CheB93b, Mlc2, Icmt, Rbcn-3B, CG17121, CG8500, tweek, Nxf3, Npc2a, danr, CG32100, scra, Synj, idc,
snoRNA:Psi28S-3305a, rau, asRNA:CR43426, Tmem214, l(3)psg2, stwl, CG11755, CG12964, CG12065, snoRNA:Me28S-G2173, Nep7, CG12219, CG4619, dachs, Usp7, side-V, CNBP, Lsm12a, CG13894, pot, CG8202, Fam92, CG9503, asRNA:CR44996, CG4565,
His3.3A, Reck, Naa80, RpL14, asRNA:CR44368, pea, ast, CG43386, GATAd, cu, Calr, shn, Jheh1, Papst2, CG14053, ecd, mask, IKKbeta, T48, CG5888, CG34457, Cerk, FBgn0086080, lncRNA:let7C, D19B,
CG45099, CG32795, Tsen34, arr, mthl9, phr, CG31516, Amun, tkv, Spase22-23, CG9084, Rheb, Gbs-76A, CG34112, CG9171, Syt4, stx, M7BP, Elp6, Bicra, vimar, CG32243, Coq4, snoRNA:Psi18S-525a, CG34193,
Dyro, CG1907, asRNA:CR44093, Cp110, CG10839, Fak, ZAP3, smal, Nf-YB, Ppcs, lncRNA:CR45693, Rae1, sbb, pod1, Nnk, DnaJ-H, MED7, ewg, Mcm6, CG5541, CG10405, LanB2, Mat1, tRNA:Pro-AGG-1-1, BNIP3,
RpL5, RnrS, CG6878, CG10570, Mfe2, Psa, Ak3, Coprox, TBC1D5, Rpn2, TM4SF, DIP-epsilon, Elba2, Fili, l(2)05287, CG17470, CG13806, CG7369, tin, Kank, pho, Itpr, Fancm, flfl, verm,
CG17219, Lrr47, CG14257, CG34199, CG11839, tRNA:Leu-CAG-1-3, CG6739, CG5815, MED17, Toll-9, CG14646, CG15747, asRNA:CR44989, sgll, CG1812, Slu7, CG13082, CG8089, Nmd3, Pdcd4, IPIP, CCT6, CG3534, Tsp74F, lncRNA:CR44727,
kra, tRNA:Leu-TAG-1-1, Mvl, salm, MAPk-Ak2, lncRNA:CR44719, CG44085, Dpm2, CG33635, CG10286, phtf, cnn, exp, CG13599, CG4598, bin3, eIF1, Ktl, CG15160, CG14818, Trmt6, lt, rempA, CG34164, Act42A,
sn, CG11396, lncRNA:CR43958, Tmhs, ClpX, HemK2, ci, CG15891, Duox, CG4098, PolE4, snz, RPA1, RpS7, fzy, Oga, CG13192, lncRNA:CR43765, emp, GV1, CG7556, CG3009, CG34221, Tep3, tRNA:Ile-AAT-2-1Psi,
CG4822, lncRNA:CR45234, CG7772, Usp2, Wnt4, Teh2, CG42232, CG6785, Rpn10, lncRNA:CR45265, Spec2, pths, Cubn2, tRNA:Arg-ACG-1-9, Tim17b, lncRNA:CR44743, nudC, eco, lncRNA:CR46204, CG13077, jim, fwd, lncRNA:CR44334, Myo61F, bves,
CG7970, CG42327, ckd, RhoBTB, east, CG6966, CG4049, Nadk2, CG31522, abd-A, Mks1, Hexo2, CG14710, tRNA:Thr-AGT-1-4, CG17746, ImpL2, Pak3, FBgn0035416, Sry-beta, l(3)72Dn, akirin, mod, Nhe3, lncRNA:CR44486, Fs(2)Ket,
CG3815, pins, CR45315, lncRNA:CR44084, Dab, CG34299, Taf10, BCL7-like, CG11145, CG7239, Vajk2, alpha-Spec, CG12814, Elp2, lncRNA:CR45471, Rac1, RyR, FBgn0028993, CG7720, cdm, crol, EMC4, Hacd2, Osi3, CG1598,
CG17068, da, CG9154, Pkn, PPP4R2r, ATPsyngamma, mlt, Gclm, CG2854, alpha-Catr, trem, GLS, CG11811, ana1, CG42788, gukh, CG42534, Mct1, lncRNA:CR45266, prg, vas, Dronc, Prp16, Ubc10, Lrch,
Gycbeta100B, Tina-1, CG5003, PXo, mRpL34, CG11899, Gpat4, mei-S332, asRNA:CR45802, mid, spirit, CG7115, Pax, tRNA:Gln-TTG-2-1, CG46306, CG34159, tRNA:Arg-TCG-2-4, CG32313, CG2924, SdhA, CG2747, CG4297, orb2, Cam, CG11353,
CG31908, CG14683, Slc45-1, Mat89Ba, Neb-cGP, Ric, Kat60, Tsp96F, levy, Acsl, P5CDh1, lncRNA:iab8, Efr, Msr-110, CG8135, muskelin, CG5399, mbf1, GlcAT-I, snoRNA:lola-d, CG4456, Act57B, snoRNA:Psi18S-1295, CycB, XRCC1,
HBS1, Prtl99C, CG4707, CycT, Tdg, out, lncRNA:CR44754, CG9331, E(z), Pgant7, Ect3, ebo, mRpL35, Cds, CG6726, rgn, MRG15, Vha16-5, ine, CG6195, Secp43, lace, Lst, CG5854, Nopp140,
14-3-3zeta, dock, slow, CG6674, RNaseMRP:RNA, RpS15, Naa20A, FBgn0030737, CG2641, CG7139, RpS27A, Pka-C1, Prosbeta5R2, ImpE1, Alk, Cftr, htt, CG31922, Prp38, lncRNA:CR44587, RpS2, Sulf1, MagR, CG3104, CG3226,
sofe, CG9636, CG9150, CG1116, MtnA, vari, lncRNA:CR44421, mats, CG13707, Kdm4B, Pfrx, lic, RNASEK, ens, tRNA:Leu-CAG-1-6, glo, Cyp1, Mrgn1, lncRNA:CR44655, CG3552, Cdk12, THG, Gen, regucalcin, pdm3,
siz, CG8939, CAHbeta, rnh1, pr, CG9902, Pdk1, Larp7, Rift, Srg3, Capr, CG1233, CG12643, Arfrp1, Bsg, polo, Lerp, CG9114, bnb, CG13506, Eip63E, Lsm11, CG6685, msps, CG10674,
RluA-2, Cpr72Ec, CG7386, Ubr1, lncRNA:CR44536, CG18135, Cypl, nord, CG4440, CG12016, dib, NimC4, Fur1, RpL3, eIF3a, fry, CG34033, Atg5, Tes, snoRNA:CG32479-a, mir-318, asRNA:CR44020, ave, Skel, Uhg8,
CG1965, daw, Slmap, bdg, CG3808, lost, puc, spag, Pde11, CG34056, Usp16-45, CG46310, CG5902, Cyp6v1, cup, Ipo9, Vps52, sesB, pen-2, AIMP1, YME1L, CG10581, Tsr1, CG43246, lncRNA:CR45916,
cora, Prp3, ERp60, loaf, Spc25, msi, Jra, Ptr, Jupiter, CG43867, rudhira, Cdc42, adp, lncRNA:CR44392, skd, bic, Vml, Bx42, CG32264, Ssu72, lncRNA:CR45632, CG34310, srp, CG6984, CG32221,
tRNA:Arg-TCT-1-1, Vps36, lncRNA:CR43431, CG31848, CG9752, mge, Bx, CG13907, r-l, Hyccin, CG1764, CG15249, CG32473, eEF1alpha1, Su(P), PGS1, lncRNA:CR42861, Maf1, lncRNA:CR45463, drosha, rk, Rab30, CG2790, CG31626, lncRNA:CR44760,
CG13810, CG31368, CG34169, mnb, CG3638, HIP, twin, asRNA:CR45813, Rpn1, Poxn, CG5346, Xbp1, RpL39, mir-983-1, CG32500, RhoGAPp190, sqh, lncRNA:CR45233, se, mld, Sf3a2, nero, Wwox, IleRS, lncRNA:CR45659,
numb, CG42693, Bcs1, Cp190, sle, RanBP3, CG32202, Ccz1, CG5776, CG44088, CG9328, Liprin-alpha, Shc, CG6329, CG10738, Eip74EF, Lis-1, Lim1, Unc-115a, mtm, CG16798, asRNA:CR45479, asRNA:CR45928, NUCB1, qjt,
RpL7A, Parg, mir-308, Spn28B, CG10903, Setd3, CG8673, RtGEF, Samuel, zormin, tral, lncRNA:CR44953, CG8176, Coq7, snoRNA:Me28S-G3253, Jasper, CG11034, mir-275, Grip71, EndoA, Rga, Spt6, kel, Vps33B, PRL-1,
CG9175, CG4115, CG31141, DIP2, kay, CG34140, CG45263, meigo, unc, fz3, snoRNA:Psi18S-110, Pp2B-14D, asRNA:CR43629, CR18217, CG9630, Prx5, Herp, CG31287, CG5292, side-II, CG10375, asRNA:CR17025, zld, Hen1, Hil,
CG4374, CG33062, atos, Vajk4, CG13676, CG11362, Best1, HipHop, RpL37-1, snoRNA:Or-CD8, mei-38, wol, CG14439, rad50, ATPsynD, CG1785, CG8728, CG14990, CG6418, Hmu, P5cr-2, CG8520, Arfip, Set, RN-tre,
dpr16, lncRNA:CR45375, CG16786, Mov10, CG8765, qkr58E-2, Dis3l2, ScsbetaG, CG8547, loco, Glo1, TfIIFalpha, run, mts, HEATR2, ush, Dus3, bchs, nxf2, DNAlig1, l(2)05714, lilli, Zip71B, lncRNA:CR45393, brv3,
CG1896, Gld, kst, lncRNA:CR44366, lncRNA:CR46056, CG42564, CG5946, CG5664, CG12121, rn, asRNA:CR45185, xit, Sym, CG13045, snoRNA:Psi28S-3342, lncRNA:CR44715, lncRNA:CR44068, kuz, Prosbeta5, ac, ec, stau, M6, CG32137, scaf,
CG4511, CG31278, asRNA:CR46263, snRNA:LU, CG2931, fz, asRNA:CR43957, CG32263, CG31635, mthl2, Mppe, CG33230, Fhos, FBgn0259979, pre-mod(mdg4)-Y, RpS5b, CG6345, CG8010, Usp8, Ir48b, CG4927, CG8833, twi, CG5191, caup,
ksh, wcd, E(spl)m8-HLH, RpL27, CG32069, lncRNA:CR45973, mio, Naa30B, lncRNA:CR44526, msl-1, tRNA:Leu-TAG-1-2, VhaAC39-1, Regnase-1, CG13300, ome, Idi, Fcp1, Trm7-32, lbe, ph-p, CG4174, CG10747, krz, TMEM216, CG46339,
CR40801, cv-2, Mgat2, Hsp70Ba, asRNA:CR45132, janB, norpA, CG6686, CG15706, Srp9, bru2, frj, fbl, CG13252, RAF2, CG31510, cic, lncRNA:iab4, orb, snoRNA:Dek-a, fs(2)ltoPP43, CG46314, Eb1, Vps26, ptc,
CG3036, Klp64D, Agpat1, CG17896, TTLL4A, lncRNA:CR45183, Pyroxd1, PDCD-5, IntS11, Snap29, CG1416, Hr96, PMCA, l(1)G0320, egg, lncRNA:CR44209, lncRNA:CR44971, Cap-D3, osa, lncRNA:CR45459, Dnz1, lncRNA:CR46046, CG5151, so, CG17167,
Col4a1, Pu, CG12783, Swip-1, CG12194, CG18508, Abp1, vers, Psi, alph, Lkb1, nebu, shd, dve, CG13970, CG14270, Ist1
